microRNA set: ERGIC2
Species: Homo sapiens
Database: miEAA, miRTarBase mature

microRNAs (96):
- hsa-miR-151b
- hsa-miR-98-5p
- hsa-miR-627-3p
- hsa-miR-372-3p
- hsa-miR-4722-5p
- hsa-miR-153-3p
- hsa-miR-6894-5p
- hsa-miR-526b-3p
- hsa-miR-92b-3p
- hsa-miR-4307
- hsa-miR-5687
- hsa-miR-6828-5p
- hsa-miR-6750-5p
- hsa-miR-944
- hsa-miR-761
- hsa-miR-3153
- hsa-miR-5585-3p
- hsa-miR-17-5p
- hsa-miR-4796-3p
- hsa-miR-3613-3p
- hsa-miR-3664-3p
- hsa-miR-302e
- hsa-miR-3121-3p
- hsa-miR-16-2-3p
- hsa-miR-654-3p
- hsa-miR-520a-3p
- hsa-miR-20a-5p
- hsa-miR-3131
- hsa-miR-4446-5p
- hsa-miR-6740-5p
- hsa-miR-448
- hsa-miR-548ah-5p
- hsa-miR-93-5p
- hsa-miR-367-3p
- hsa-miR-519d-3p
- hsa-miR-671-5p
- hsa-miR-373-3p
- hsa-miR-214-3p
- hsa-miR-629-5p
- hsa-miR-520d-3p
- hsa-miR-520c-3p
- hsa-miR-1277-5p
- hsa-miR-302a-3p
- hsa-miR-4699-5p
- hsa-miR-5584-5p
- hsa-miR-6800-5p
- hsa-miR-1266-5p
- hsa-miR-6165
- hsa-let-7b-5p
- hsa-miR-4795-3p
- hsa-miR-611
- hsa-miR-4433a-3p
- hsa-miR-106a-5p
- hsa-miR-6844
- hsa-miR-4507
- hsa-miR-6079
- hsa-miR-9500
- hsa-miR-302b-3p
- hsa-miR-126-5p
- hsa-miR-302c-3p
- hsa-miR-576-3p
- hsa-miR-4778-3p
- hsa-miR-329-5p
- hsa-miR-671-3p
- hsa-miR-4477a
- hsa-miR-665
- hsa-miR-520e-3p
- hsa-miR-4518
- hsa-miR-92a-3p
- hsa-miR-135a-3p
- hsa-miR-106b-5p
- hsa-miR-151a-5p
- hsa-miR-6822-5p
- hsa-miR-500a-5p
- hsa-miR-3609
- hsa-miR-20b-5p
- hsa-miR-302d-3p
- hsa-miR-362-5p
- hsa-miR-25-3p
- hsa-miR-6840-3p
- hsa-miR-32-5p
- hsa-miR-338-5p
- hsa-miR-6510-5p
- hsa-miR-520b-3p
- hsa-miR-6839-3p
- hsa-miR-363-3p
- hsa-miR-561-3p
- hsa-miR-3940-5p
- hsa-miR-495-5p
- hsa-miR-500b-5p
- hsa-miR-6733-5p
- hsa-miR-3619-5p
- hsa-miR-33a-3p
- hsa-miR-6739-5p
- hsa-miR-195-3p
- hsa-miR-5009-3p
